mmu-miR-18b-5p (part 1 of 2)
Mus musculus, DIANA-TarBase v9

Targets supported by HITS-CLIP (4195):
Elmo2, Sh2d3c, Pdha1, Rassf5, Pik3ap1, Cd81, Zkscan3, Golph3, Psmd4, Cd4, Gramd2b, Ogdh, Rad51ap1, D16Ertd472e, Igf1r, Psen2, Cmtm7, Lbr, Oip5, Hdgfl3, Ddx24, Alg11, Zbtb1, Per1, Zfp871,
Arpc1b, Dtd1, Mapk1ip1l, Adipor1, Itfg2, Uqcrh, Nfrkb, Usp22, Ldlr, Stxbp5, Ago3, Arsk, Birc3, Pik3cb, Mon1a, Rsf1, Sap18b, Map7, Nampt, Clasp1, Zbtb25, Slc36a4, Ube2e1, Itgb8, Arf4,
Golm2, Cry2, Cenpx, Ppt2, Hnrnpd, Txndc11, Pik3cd, Map9, Ccnh, Wdr59, Jun, Nup155, Zfyve21, Mta1, Mfn1, Snap29, Marchf6, Ect2, Wac, Tmpo, Ube3c, Arid4b, Nab1, Ino80c, Isoc1,
Tkt, Maff, Celsr1, Nlrc5, Add1, Timm44, Stxbp2, Cul4b, Pnpla8, Ctss, Pik3r4, Chd4, Wdr76, Rassf1, St3gal6, Copz1, Selenoh, Acaa1a, Spidr, Zfp961, Anln, Dcph1, Notch2, Zfp101, Tnpo1,
Mib1, Swap70, Lif, Gtf3c1, Zfp568, Tubgcp6, Abhd17c, Cog6, Kif23, Itprip, Ptbp3, Pa2g4, Nanos1, Dynlrb1, Ghitm, Wdr4, Irf6, Ube2a, Agpat5, Rab5c, Eif3a, Dyrk1a, Canx, Bcap31, Atg2b,
Unc13d, Tnrc6c, Tgfbr3, Tra2a, Vapa, Pglyrp2, Rgs16, Tpx2, Mrps24, Hnrnpul2, Pds5a, Dmwd, Ehd3, Mmd, Arel1, Mcm2, H3c8, Zfp62, Dtnbp1, Ramac, Pgrmc2, Chpf, Zkscan1, Sp100, Tprg1l,
Fbxo45, Cish, Fbxl17, Marf1, Gramd1b, Tusc2, Tmco1, Urod, Pex11b, Tmem165, Rhobtb1, Phf2, Prr15, Rap1a, Ilf3, Dram2, Il10, Rab34, Agfg1, Ptp4a3, Atad5, Baz2b, Tapt1, Zbtb44, Lonrf3,
Zfp592, Ctdspl2, Pde12, Brat1, Nrm, Phf6, Irf2bpl, Acox1, Usp9x, Mpv17, Rab3gap2, Lactb2, Msantd7, Mterf3, Ikbke, Papss1, Mfsd6, Tmem248, Snx12, Ston2, Ssna1, Pfkl, Nap1l1, Seh1l, 1600012H06Rik,
Rnf157, Fam76b, Rspry1, Upf1, Spn, Ugp2, Selenoi, Gtf2h5, Gns, Rbm39, Ints7, Mmp24os1, Asap2, Cyfip1, Eid1, Gpr68, Pbx2, Ube2g1, Ulk1, Stag1, Zfp473, Gprin3, Ino80d, Mesd, Ctc1,
Sec23a, Gfi1, Tgif1, Il27ra, Rfc3, Vta1, Nfx1, Nr1h2, Mnt, Clasp2, Sae1, Trex1, Ppme1, Leng8, Mknk2, Atp9b, Nsd3, Tuft1, Prr14, Plcxd2, Lrrc8d, Surf2, Acsl4, Rbsn, Ythdc1,
Srek1, Mdn1, Ap5b1, Adcy7, Txlna, Rhbdd1, Erap1, 4930503L19Rik, Dnajc16, Niban1, Plekho2, Cdkn1b, Ubap2l, Ufl1, Slc1a4, Kbtbd8, Ldlrap1, Ep300, Trmt10a, Plcg1, Snrpa1, Wdr73, Selp, Arid1a, Tlcd1,
Pom121, Sephs1, Dync1li2, Rreb1, Prpf38a, Ercc6, Card11, Cdk19, Baz2a, Parpbp, Nup88, Faf2, Armcx1, Fktn, Ptpre, Sin3b, Anxa2, Alg13, Tsn, Tuba1a, Herpud2, Serinc3, Arl4c, Gdi2, Yme1l1,
Gpld1, St13, Ubc, Rfxap, Ptpn23, Strbp, Tgm2, Glce, P2rx4, Khnyn, Ube2l6, Secisbp2l, Uba6, Zbtb38, Foxj2, Gimap5, Fem1b, Gspt1, Heca, Cct2, Cenpt, Anapc11, Wdr6, Pdlim1, Stau1,
Gtf3c4, Wsb1, Mcm5, Cmtm4, Cct4, Cmtr2, Hinfp, Gdf11, Ift70b, Nudt5, Micu1, Pan3, Pprc1, Mboat1, Ccdc14, Sar1b, Tubb5, Shmt2, Diaph2, Ppp1r21, Necap1, Eif5b, Pi4ka, Lrrc40, Polq,
Zfp52, Nek9, Gng5, Larp4, Ankfy1, Errfi1, Adam15, Miso1, Pcgf3, Lins1, Irf4, Rnf149, Clk4, Csnk1a1, Ncapg2, Xpot, Elf2, Cpeb4, Exoc6b, Fryl, Psmb2, Rbm5, Ccnt1, Slc25a44, Ccne2,
Arhgap12, Paip1, Marchf2, Pax5, Utp20, Sirt7, Plaat3, Wipi1, Tarbp1, Serpinf1, Vti1b, Cers2, Itpripl2, Tbl1x, Igtp, Ly75, Hsp90b1, Sub1, Inpp5k, Jmy, Gpat4, Med14, Pkm, Arhgef3, Fancd2,
Slc71a2, Cs, Ppm1b, Tbc1d2b, Gnpda2, Emc6, Ddx39b, Dnm2, Crbn, Eif4ebp2, Ly9, Uggt2, Wdr7, Psmd14, Dip2b, Tnik, Ddx5, Mboat7, Myh10, Myo5a, Klf10, Oser1, Mtmr3, Fnbp1, Eri1,
Zbtb39, Cd40lg, Kdm6b, Gpsm2, Myl12b, Calm1, Pim2, Cdc27, Gbp8, Zfp142, Pphln1, Dgcr2, Dgka, Bbs12, Rnf19b, Mtmr2, Thoc2, Cd96, Smap2, Cers4, Cpsf7, Cad, Pde7a, Mad2l1, Baz1b,
Abhd2, Trappc10, Gucd1, Pals2, Zzef1, Tent4a, Peak1, Dennd4c, Cyp2s1, Rpl23, Pafah1b1, Eef1g, Pcbp2, Vps8, Mlycd, Nedd8, Eif2s2, Sf3a1, Golga4, Eprs1, Yipf5, Ergic3, Ddhd2, Rps6ka5, Rab2b,
Erlin2, Dnajc3, Rbbp9, Micu3, Ss18l1, Rbl1, Tle3, Golga1, Cdc42ep4, Cog5, Ndufaf1, Spag7, Csnk1d, Relch, Snapc1, Actr2, Nxf1, Smad5, Klf11, Zbtb9, Zfp729a, Nr4a1, Tlk1, Slc38a2, Slc25a32,
Slc14a1, Cisd1, 9930012K11Rik, Slc35a5, Pabir2, Itpr3, Ypel5, Cdkal1, Necap2, Ncor2, Racgap1, Epas1, Stxbp4, Usp42, Zbtb33, Fus, Mybbp1a, Naa12, M6pr, Rbm15b, Cyb5r3, Slc37a4, Ofd1, Usp16, Cnnm3,
Serp1, Clk2, Kpna3, Paxip1, Ccng2, Rnf11, Pirb, Kdm7a, Slc25a40, Phf12, Fbxo21, Zfp652, Nfya, Eif3c, Ssh1, Dcaf10, Smu1, Cmtm6, Crls1, Eml4, Ankrd12, Cisd2, Gnb1, Zmiz1, Tpd52l2,
Srebf2, Uvssa, Slc52a2, Washc5, Pxk, Flt3l, Bcor, Slc45a4, Mapk8, Exosc5, Sfxn1, Mat2b, Lcor, Srsf11, Cep350, Hycc1, Abl2, Eomes, Ccnj, Vps39, Ythdf3, Nckipsd, C2cd3, Ufsp2, Mmadhc,
Pank3, Ginm1, H1f0, Ahnak2, Lrrc42, Fbxo33, Gtse1, Plk3, Kdm4a, Ppip5k2, Snx18, Pigh, Tomm34, Cmc2, Tcf20, Ensa, Ckap2, Chmp7, Nup54, Nfatc3, Cdk1, Copb2, Klhl9, Hibadh, Castor2,
Ablim1, Wdr3, Tlr7, Focad, Tnfsf8, 4930579G24Rik, Ppp1r18, Armc8, Ndrg2, Slc9a8, Zfp395, Xrcc2, Tsc1, Ubr7, Msl1, Arpp19, Abracl, Ptbp1, Clpx, Runx1, Cdkn2aip, Dock8, Agap2, Gstt1, Odf2,
Nin, Slc4a7, Pbrm1, Tanc1, mt-Cytb, Lrch4, Selenot, Phpt1, Myo1c, Ralgapb, Plekha3, Cox15, Cd274, Hspa5, Anapc4, Aggf1, Pcx, Fbxo3, Il17ra, Pex5, Slc36a1, Son, Tmx1, Hbp1, Rps6ka3,
Lsm12, Cep290, Dnajc14, Slc41a1, Smad4, Stat3, Cand2, Mkln1, Tns1, Camk2d, Bcl7a, Itga3, Prkcd, Huwe1, N4bp2l2, Lin9, Cirbp, Nipbl, Vldlr, Camsap2, Rnh1, Pdk1, Elovl6, Kbtbd4, Dtx3,
Pafah1b3, Gnaq, Srsf1, Ifnar1, Mettl3, Ap1b1, Ndfip2, Fndc3b, Csde1, Hemk1, Pik3c2a, Vps13b, Luc7l, Srsf7, Nedd4, Ckap2l, Psmb7, Sos2, Slk, Tns4, Lpcat1, Hmox2, Rab18, Ampd3, Foxo1,
Insr, Ist1, Akr1b10, Parvg, Ireb2, Ppp2r1a, Septin6, Tnfaip8, Rundc1, Shc4, Slc39a9, Tspyl1, B4galt1, B2m, Ppp1ca, Fubp3, Cdt1, Zfp275, Washc4, Xndc1, Phf11b, Sptan1, Phf21a, Nsfl1c, Szt2,
Polr3f, Atxn1l, Htt, Cebpz, Pclaf, Utrn, Lgals3, Tnfrsf9, Nckap1, Casp3, Rab8b, Tspan13, Usp10, Nusap1, Lsm14b, Tpr, Bmpr1a, Psen1, Il2rg, Chmp2b, Rpl13a, Metap2, Vps16, Nabp1, Sap30,
Atg4b, Zer1, Macf1, Tradd, Rbbp7, Ptpra, Mycn, Amn1, Vps25, Zfp46, Actr8, Akt3, Knop1, Marchf8, Foxn3, Ppp4r2, Hmgcr, Arhgef2, Ubap1, Zfp354c, Dnmt1, Stip1, Vps35l, Desi1, Magi3,
Nol4l, Slmap, Garin3, Vps4b, Cct3, Tgfb1, Mbnl1, Strn, Itch, Znrf1, Dnajc9, Kcmf1, 1810030O07Rik, Tes, Sbf1, Qng1, Cd52, Sc5d, Fnip1, Bbx, Api5, Cpsf3, Mars2, Alkbh8, Ascc3,
Pcm1, Zbtb7a, Smurf2, Sgta, Cnot4, Dclre1b, Zxdc, Slc6a6, Zbtb46, Rictor, Klhl42, Atp2b1, Ssh2, Gpr62, Gapvd1, Riok3, Tsc2, Btg3, Aspscr1, Hsp90ab1, Nfkbia, Slc30a1, Cbx5, Dcps, Sri,
Ankrd11, Slc35h1, Rnf6, Cstb, Ttc13, Ulk3, Ndufa5, Pramel12, Acer2, Usp6nl, Reep4, Spag9, Eif4g1, Jarid2, Egr1, Gnptab, Kif20a, mt-Nd5, Mapk3, Ap1s2, Card6, Btla, Camk1d, Cdc34, Cst7,
Dpp3, Cltc, Rnf145, Usp7, Dusp10, Fcf1, Rpa1, Ms4a4c, Lfng, Entr1, Nfic, Fxr2, Ptpn1, Tspan3, Midn, Zbtb11, Tmem109, Tbc1d5, Rimoc1, Traf3ip2, Rab22a, Gucy1a1, Zfp597, Impdh1, Pabpc1,
Def6, Pink1, Mrps9, Mark3, Cpne3, Zfp160, Gatad1, Lonrf1, Rev3l, Sltm, Socs4, Ube2r2, Erp44, Usp46, Rfx1, Acadsb, Eif5, Jak3, Msi2, Gfi1b, Pum1, Rab3gap1, Zfp54, Rabep1, Kdm1b,
Gclc, Pdcd6ip, Cip2a, Tbc1d30, Kif21b, Fjx1, Clec2i, Pon2, Cfl2, Tnfaip8l2, Sh3glb1, Anp32e, Herc2, Mtf1, Dera, Gm12258, Tex2, Hook3, Farsb, Ermp1, Timp2, Med30, Lrrc1, Cd3d, Arl8b,
Smc3, Nelfe, Hectd4, Lnpep, Topors, Ankrd44, Hdac4, Dpysl2, Prpf38b, Gpr174, Sh3bp2, Ptgfrn, Dusp1, Dapk2, Slfn3, Rfc2, Chsy1, Blvra, Lcp1, Celf2, Tbc1d15, Rtn4, Tpm4, Srgap2, Zfp706,
Idh3g, Ccnc, Hdac7, Ippk, Ankrd10, Vcpip1, Slc25a1, Ndrg3, Tepsin, Il12rb2, Fhip2a, Eif3e, Spop, Mtmr6, Fhip1b, Ankra2, Ctsc, Afmid, Vdac2, Kcna3, Snx16, 6030458C11Rik, Mapk6, Glyr1, Lrpprc,
Lsm11, Sema4a, Rnf181, Chchd4, Get3, Abr, Myo18a, Cd53, Il16, Vwa5a, Luc7l2, Susd6, H2az1, Atad2b, Slain2, Dym, Psma2, Serhl, Nrbp1, Mfsd1, Agps, Ergic2, Chmp1b, Cox8a, Gnl3l,
Zfp398, Bltp3b, Fis1, Fancb, Pex6, Kat7, Sbds, Cog3, Qrich1, Cdc50a, Smarcb1, Ppp6c, Rsbn1l, Atp1a1, Tollip, Mdm4, Maml1, Atraid, Rbm33, Mpst, Dcun1d3, Gtf2i, Bptf, Aldh3a2, Lnx2,
Zfp729b, Tmem229b, Evl, Otud7b, Ate1, Xpo4, Snd1, Bscl2, Med7, Zyg11b, Med23, Mis18a, Abtb2, Mtdh, Qars1, Tnfrsf1a, Zfp800, Pum2, Rhoq, Nek7, Vps26a, Tank, Ipo4, Tmc8, Adamtsl3,
Tg, Psma6, Hus1, Ccdc51, Sp1, Ildr1, Hcfc2, Ezh1, Rassf7, Skida1, Atr, Ankrd28, Ano6, Spred2, Atxn3, Ptpn4, Rpn1, Qprt, Polr3c, G6pdx, Pip4k2c, Il10ra, Srsf10, Ric8b, Bcl9,
Casp8, Mia2, B4galt3, Trip10, Smc1a, Gpkow, Ero1a, Cep170b, Top2a, Mphosph9, Zdhhc8, Cnn3, Ganab, Kif4, Nars1, Csrnp1, Echs1, Clic4, Pals1, Etf1, Nup93, Zfp169, Gpatch8, Med26, Erg28,
Ndufs1, Rexo2, Arhgdia, Pik3c2b, Obi1, Pacs1, Lrba, Tnrc6a, Ccni, Ric1, Ylpm1, Ahi1, Mob1b, Cyfip2, Sell, Exoc6, Mthfd1l, Fgfr1op2, C1galt1, Znhit1, Itpk1, Tecr, Aig1, Fbxl4, Cdca8,
Cysltr1, Phf3, Tiparp, Trappc8, Pacs2, Il13, Ints12, Senp5, Plekhm3, Klhl15, Agfg2, Gmfb, Ikzf4, Arrdc3, Atg16l1, Idua, Ciao1, Far1, Rnf167, Nt5dc1, Abcc1, Spred1, Synj1, Scyl3, Trp53inp1,
Trps1, Bcap29, Ttll12, Zfp90, Mbd6, Tbce, Ppm1k, Rbm24, Zfyve26, Adh5, Zxdb, Gse1, Ccdc47, Lpar6, Adcy3, Nono, Acot9, Dnajc18, Stam, Mrps23, Cdk17, Kremen1, Il6ra, Lrp6, Stk4,
Tmem168, Rtn3, Alyref, Bud31, Ubald1, Patl1, Emc3, Ddx39a, Pip5k1c, Rab2a, Stk17b, Ss18, Slc17a6, Ell, Borcs7, AC115631.1, Ogfr, Cd44, Tagap, Prep, Arhgef18, Auh, Kpna4, Nbeal1, Zbp1,
Marchf7, Pmel, Ankrd52, mt-Co1, Vcpkmt, Abcc4, Usp49, Gpr137b, Epb41l4b, Zfp217, Galt, Ssb, Slc25a36, Krt17, Adam17, Mtch2, Mettl27, Vps13a, Gle1, Ubr4, Tmem214, Sgms1, Ggta1, Rps5, 4833439L19Rik,
Rab21, Cep120, Tspan9, Prrc2c, Topbp1, Ncln, Cars1, Slc16a10, Eif2ak3, Usp38, Nedd1, Egln3, Ubr3, Rab5b, Spc25, Rab10, N4bp2l1, Snx14, Zfp281, Ccdc71l, Stap1, Sh3bgrl3, Reck, Nup98, Pgp,
Zfp518a, Bcl11b, Inpp4b, Lasp1, Kif5b, Ccr4, Aplp2, Suox, Fmnl1, Slc19a2, Zdhhc17, Lyst, Cwc15, Bmf, Ip6k1, Alkbh3, Cops6, Cript, Mpp1, Sec24a, Bclaf1, Zbtb6, Luc7l3, Srp72, Kmt2d,
Map3k2, Stc2, Bclaf3, Ddx3y, Cavin3, Rad54l, Anxa6, Eef2, Dennd4a, Patj, Faah, Zbtb18, Psme2b, Ppl, Lime1, Naa15, Hmgxb4, Suco, Dynll2, Appl2, Dmtf1, Tspan14, Rb1, Ccdc137, Eloc,
Bmpr2, Kif16b, Kifc1, Grina, Naxe, Trak1, Abcf1, Slc25a12, Irf2bp2, Rubcn, Ankrd17, Gtf2a2, Chm, Mcm6, Dynlt1f, Senp6, Blm, Rela, Nfatc2ip, Ttc8, Utp23, Polr3h, Srbd1, Ubqln1, Minpp1,
Tsnax, Appl1, Phaf1, Atp2b4, Plpbp, Tstd3, Nemp1, Zc3hav1l, Plcb3, Kdelr2, Ppp1r7, Tmbim6, Blk, Pgm2l1, Nfkb1, Eno1b, Ints6, Tox, Vipas39, Serbp1, Haus1, Cops4, Lsm14a, Brd2, Nfkbiz,
Glcci1, Ciz1, Prpf18, Nucleolin, Memo1, Hps3, Fzd7, Edc4, Slc72a1, Rabgap1l, Ctr9, Zc3h6, Pecam1, S100pbp, Eif3k, Laptm4a, Bag2, Nup210, Ier5, E2f3, Phip, Chac2, Bmp2k, Stk35, Acap2,
Eif5a, Myo6, Eif4a3, Jmjd1c, Fam20b, Dnajc13, Sertad2, Ppt1, Nbeal2, Anapc7, Ccdc50, Cd200, Espl1, Arhgdib, Calu, Shtn1, Ndufs8, Spata13, Amer1, Trip12, Polr1d, Phf10, Phka2, Btbd8, Psmd8,
Btbd10, Tubgcp5, Cd3g, Tnfrsf10b, Pds5b, Zfp292, Fbxl3, Mcm4, Tbc1d19, Rab33b, Mgat1, Sh3rf1, Tent2, Ctnnb1, Afg1l, Becn1, Tbkbp1, Cyb5b, Mosmo, Nit1, Trib2, Heg1, Uty, Ggnbp2, 5730455P16Rik,
Sufu, Ube3a, Ddx6, Spr, Smarcc2, Gars1, Dock10, Cd3e, Kdelr1, Mon1b, Wipf2, Tbl1xr1, Nme1, Srd5a1, Dusp2, Degs1, Chlsn, Sall2, Zfp708, Ms4a6b, Ubfd1, Gtf2e1, Zfp664, Ccser2, Wdr26,
Zfp574, Dmxl1, Trip11, Mecp2, Rps13, Arhgap45, Rabgef1, Lax1, Arhgap11a, Uggt1, Mien1, H3c1, F3, Ddx3x, Uba3, Dync1h1, Chek2, Csk, Cacul1, Snx27, Smg7, Mul1, Zhx2, Trim34a, N4bp2,
Pfn1, Hps5, Otud4, Uqcc4, Gba1, Rad21, Pkp1, Oxct1, Rad54l2, Lpin2, Atp1b3, H2-DMa, Ptk2b, Nup153, Mars1, Ankhd1, Msmo1, Peg10, Eif4a2, Ywhab, Srp14, Derl2, Aida, Nap1l4, Eif3l,
Rps9, Exoc4, Acsl3, Prkcb, Atg13, Tcp11l2, Cep95, Atp5mj, Tsc22d3, Ankib1, Ubash3b, Pptc7, Atad2, Zfp654, Rcn1, Tshz1, Usp8, Map2k7, Zfp609, Gbp5, BC005537, Rcor1, Hnrnpa2b1, Smad7, Tardbp,
Dcp1a, Ifrd2, Scfd1, Cstf2t, Kdm3a, Mllt3, Cd47, Pgm3, E2f5, Kpna6, Ryk, Cntrl, Klf6, Exoc5, Rassf2, Twf2, Zbtb34, Mon2, Btg1, Ncapd3, Eif3g, Celf1, Gm57857, Napepld, Ints8,
Npc2, Tjp3, Ctnnd1, Sema7a, Pgm1, Atxn1, Flna, Maf1, Hnrnpab, Mospd3, Chic1, Rplp0, Rest, Ube2b, Hells, Mta2, Inpp4a, Ppfia1, Mob1a, Hk1, Epm2aip1, Sdha, Zfp148, Ift56, Arhgef7,
Nasp, Smarca4, 2510039O18Rik, Prpf19, Mcm3ap, Kbtbd2, Nol6, Zfp219, Camsap1, Ktn1, Smug1, Tet1, Ubp1, Mrpl36, Tet2, Rbm38, Cox5a, Brms1l, Atg5, Rnf19a, Coil, Usp24, Fbxo31, Kif3b, Chtf8,
Itfg1, Dhx9, Capns1, Macroh2a1, Galk1, Ptprc, Fcho1, Whamm, Ldha, Cep85l, Rnf10, Cbl, Orai1, Traf7, Rsu1, Sbno1, Retreg2, Snap23, Matr3, Rfc1, Prkd2, Hnrnpdl, Prim1, Asxl1, Slc39a4,
Slc35e2, Nr2c1, Ccdc59, Dock5, Ube2w, Phrf1, Tut7, Zfp106, Cdk2ap2, Ccne1, Slc39a10, Entpd7, Fkbp3, Abraxas1, Lrrc8c, Ndufa9, Vps35, Pus10, Btbd9, Myo10, Pitpna, Ccdc18, Tnfrsf4, Pigm, Tnrc6b,
Gan, Taok1, Ncapd2, Ube2z, Ndst2, Cgrrf1, Paxbp1, Fam168a, Atrip, Xk, Rnmt, Asb3, Atp6v1a, Sesn3, Dclre1c, Naa30, Gpm6b, Nck1, Prkca, Xrcc4, Zfp91, Cd28, Kdm5c, Fkbp1a, Atp8b1,
Fem1c, Hivep1, Ifnar2, Prkacb, Mynn, Atf1, Pdzd8, St3gal4, Rap1b, Atp5f1b, Stk24, Myo1g, Yes1, Tsr1, Tmem87a, Itk, Klhdc10, Strip1, Cep85, Pfas, Ppp3cb, Med13l, Ptdss2, Cln6, Ust,
Cab39l, Fntb, Ltb, Prdm2, Herc3, Sema4f, Dcun1d2, Rif1, Arhgap17, Ralgps2, Plxna2, Slc35d2, Usp53, Usp3, Clcn3, Ndufs2, Zfp36l1, Fbxo28, Fchsd2, Dnajc21, Aasdhppt, Ubap2, Calm2, Napa, Tiam1,
Sqle, Dctn4, Zfp407, Etfa, Slc16a1, Kidins220, Ccr8, Slc29a2, Gas2l3, Lrrfip1, Kantr, Ccdc6, Hif3a, Il24, Erc1, Tacc3, Mospd2, Sgo2a, Hnrnpul1, Rlim, Prdx3, Mettl4, Hp1bp3, Cnot1, Pex13,
Dck, Cep57l1, Cdadc1, Herc1, Eef1akmt4, Eif3h, Haus6, Zfp408, Polr1b, Tbc1d12, Rapgef6, Gnas, Ap2b1, Ak4, Sec11a, Pde4dip, Chd1, Phf19, Ikzf3, Ncoa5, Asb1, Trrap, Ubash3a, Gnai2, Garre1,
Nus1, Crebbp, Mlh3, Spsb1, Tfb1m, Pou2f1, Spty2d1, Mtm1, Tgfb3, Stoml1, Lman2, Aqr, Bzw1, Ik, Acat2, Chp1, Ahsa1, Kmt2e, Ammecr1, Trappc14, Ifngr2, Mcl1, Preb, Zdhhc21, Fmnl3,
Nxpe3, Naa25, Bub3, Xrn2, Zfp512b, Npnt, Ppp1r15b, Ypel3, Zfp280c, Cox6a1, H2-T24, Mical1, Rnaseh2b, Dpy19l4, Maea, Rars1, Myo9a, Arid5b, U2surp, Pitpnb, Cd164, Nipal3, Tbk1, Oxr1, Ufd1,
Smcr8, Zfp438, Ikzf1, Rbm43, Abl1, Smim10l2a, Jak2, Tax1bp1, Dennd11, Prkar1a, F11r, Crim1, Tnfrsf13b, Zfp644, Ckb, Tia1, Tmem60, Slpi, Mrpl21, Tti1, Adora2b, Rapgef4, Psmd12, Evpl, Helb,
Bach2, Dnajc30, Nup188, Pik3r5, Snx13, Cntnap1, Trafd1, Atp5pb, Rgl2, Serinc1, Cd37, Inpp5a, Ep400, Sowahc, Eif3b, Adipor2, Ppp1r2, Zeb2, Inpp1, Efcab14, Mat2a, Zfp689, Tbp, Nr4a3, Pde5a,
Acot10, Nde1, Cask, Map3k1, Timm8b, Dpy19l1, Setd7, Dnajb14, Kbtbd11, Usp37, Mark2, Cmip, Rnf34, Rint1, Sting1, Sar1a, Ankrd33b, E2f8, Azin1, Rdx, G2e3, Hnrnpf, Cdkn2c, Hint3, Pdia6,
Jund, Capza2, D630039A03Rik, Fam120a, Rrn3, Lats2, Dtx3l, Klhl5, Man1a2, Serpine1, Sass6, Ddhd1, Acvr2a, Pim3, Rnf168, Icos, Gde1, Zfp362, Scaf8, Brd8, Pla2g12a, Trappc13, Picalm, Rbm7, Armh3,
Ddx11, Furin, Stard4, Mex3c, Kmt5b, Rae1, Lcmt2, Zfp606, Xpo5, Casp2, Rasd1, Tm9sf4, Sec16a, Hmbox1, Fbrsl1, Aebp2, Fhip2b, Sema6d, Sik2, Golga5, Phb2, Plcl2, Atxn7l1, Itpripl1, Ube2d2a,
Casc3, Top3b, Krit1, Cytip, Nr3c1, Elk4, Zfp280b, Samm50, Akap13, Nrros, Lamtor2, Ccdc174, Wdr1, Sla2, Fiz1, Ube2d1, Rnf216, Usp32, Mindy2, Nop58, Eif4g3, Slc31a2, Selenbp1, Zfp638, Sfpq,
Arl2, Dennd10, Mtmr9, Ccr7, Tk1, Tmem126b, Syncrip, Eif2a, Laptm5, Dtwd2, Dus2, Gmpr2, Mkrn1, Polr3g, Pdcd7, Chd9, Tyms, Osbpl5, L3mbtl3, Slc9a1, Rasa1, Bltp1, Bhlhe41, Nfatc2, Nup160,
Atxn2l, Cdk13, Eif1ad, Enpp5, Gramd4, Fam221a, Ubr5, Ccnl2, Pou6f1, Vma21, Adk, Cpd, Elf1, Bambi, Dcaf1, Elmo1, Clic1, Mink1, Ergic1, Rnf121, Csnk2a1, Rpa2, Rhoc, Ikzf2, Gm28035,
Dusp7, Myef2, Wdr45b, Tbc1d10b, Iqcb1, Zfp507, Tmem45a, Samd9l, Siah2, Tor1b, Caprin1, Phf20, Plek, Lgals1, Polk, Zfp213, Cit, Pdcl, Npas4, Polm, Birc6, Sucla2, Map2k4, Kdm6a, Trappc5,
Firrm, Mrpl39, Plekhb2, Ugdh, Aff3, Stxbp3, Phc3, Lamtor3, Ago1, Sumf1, Gpr18, Exoc2, Mastl, Rps6kb1, Prpf8, Gpatch2, Ahctf1, Ypel2, Rfx7, Kdm5b, Grhpr, Senp8, Tob1, Pgs1, Vezf1,
Mbnl2, St8sia4, 1700025G04Rik, Ube2l3, Usp15, Haus4, Slc25a11, Gabpb2, Plagl2, Gm49510, Litaf, Itgb3, Cep295, Cnot11, Hook1, Creb3l2, 9530068E07Rik, Zfp831, Slc35b4, Spdl1, Spacdr, Zfp143, Trim35, Pitrm1, Xrcc6
